GO term: sensory neuron axon guidance
Species: Gallus gallus
Database: Gene Ontology annotations
Description: The process in which the migration of an axon growth cone of a sensory neuron is directed to a specific target site in response to a combination of attractive and repulsive cues. A sensory neuron is an afferent neuron conveying sensory impulses.
Identifier: GO:0097374
Parent terms: is a axon guidance
Aspect: biological process
Evidence codes: IEA electronic annotation

Genes annotated directly (1):
- NRP2 (neuropilin 2): involved in, IEA
